GO term: hexose transmembrane transport
Species: Canis lupus familiaris
Database: Gene Ontology annotations
Description: The process in which hexose is transported across a membrane. Hexoses are aldoses with a chain of six carbon atoms in the molecule.
Identifier: GO:0008645
Parent terms: is a monosaccharide transmembrane transport
Child terms with annotated genes: fructose transmembrane transport (4); fucose transmembrane transport (2); galactose transmembrane transport (2); hexose import across plasma membrane (13); D-glucose transmembrane transport (17)
Aspect: biological process
Evidence codes: IEA electronic annotation

Genes annotated directly: involved in, IEA (11):
SLC5A10, SLC5A1, SLC2A4, SLC2A11, FDFT1, LOC607647, SLC5A11, SLC2A12, SLC45A2, SLC5A9, SLC2A2

Further genes annotated to more specific terms (15):
- SLC5A2 (solute carrier family 5 member 2)
- ZDHHC7 (zinc finger DHHC-type palmitoyltransferase 7)
- SLC2A8 (solute carrier family 2 member 8)
- HNF1A (HNF1 homeobox A)
- DHRS7C (dehydrogenase/reductase 7C)
- RAB4B (RAB4B, member RAS oncogene family)
- SLC45A1 (solute carrier family 45 member 1)
- SLC5A4 (solute carrier family 5 member 4)
- SLC2A3 (solute carrier family 2 member 3)
- SLC5A3 (solute carrier family 5 member 3)
- SLC2A10 (solute carrier family 2 member 10)
- SLC2A1 (solute carrier family 2 member 1)
- SLC2A9 (solute carrier family 2 member 9)
- LOC489640 (solute carrier family 2, facilitated glucose transporter member 5)
- PDZK1IP1 (PDZK1 interacting protein 1)
